# respiratory syncytial virus infectious disease

Organism: Caenorhabditis elegans
Source: Alliance of Genome Resources disease annotations
Evidence codes: IEA electronic annotation

A viral infectious disease that results in infection located in upper respiratory tract or located in lower respiratory tract, has material basis in Human respiratory syncytial virus (Orthopneumovirus hominis), which is transmitted by droplet spread of nasal secretions from an infected person while coughing or sneezing, or transmitted by contaminated fomites. The infection has symptom runny nose, has symptom fever, has symptom cough, has symptom wheezing, and has symptom respiratory distress.

Associated genes (4):
- acn-1 (Inactive angiotensin-converting enzyme-related protein): implicated via orthology, IEA based on ACE2 (Hsa)
- dpy-10 (Cuticle collagen dpy-10): implicated via orthology, IEA based on MARCO (Hsa)
- tkr-2 (G-protein coupled receptors family 1 profile domain-containing protein): marker via orthology, IEA based on Tacr1 (Rno)
- col-48 (Nematode cuticle collagen N-terminal domain-containing protein): implicated via orthology, IEA based on MARCO (Hsa)

Identifier: DOID:1273
Synonyms: respiratory syncytial virus; respiratory syncytial virus infection; RSV; RSV infection; RSV infectious disease
Parent terms: is a Pneumovirus Infections; is a Respiratory Tract Infections; is a viral infectious disease
